# Glomerulosclerosis

Organism: Homo sapiens
Source: Harmonizome dataset DISEASES Text-mining Gene-Disease Association Evidence Scores 2025
Set type: disease
Association: gene-disease associations from automated text-mining of biomedical literature
Measurement: association by text-mining

A glomerulonephritis that is characterized by hardening of the glomerulus in the kidney. (Human Disease Ontology, DOID_0050851)

Genes (698):
NPHS2, NPHS1, APOL1, SYNPO, ACTN4, TRPC6, CD2AP, INF2, ALB, WT1, COL4A3, REN, COL4A4, MYH9, PLA2R1, PODXL, ACE, SMPDL3B, AGT, COL4A5, PLCE1, TGFB1, COQ8B, MYO1E, HAVCR1,
COQ6, PAX2, UMOD, PTPRO, LRP2, PDSS2, THSD7A, COQ2, FN1, LMX1B, CLCN5, KIRREL1, ARHGAP24, CUBN, CST3, LCN2, TRPC5, CLCF1, SMARCAL1, AGTR1, CCL2, CCN2, TRPC3, IL6, EDN1,
C3, SLC5A2, TNF, TTC21B, INS, CRB2, ANLN, IL1B, CD80, AMBP, NUP107, WDR73, MTOR, RHOA, SMAD3, AQP2, NUP93, CD4, B2M, OCRL, PRTN3, TRPC1, PXDN, EDNRA, PXDNL,
SERPINE1, DDN, NCK1, CFH, GAPDH, CRP, PLG, ACTB, OGA, IFNG, TJP1, SHROOM3, CFHR5, KL, APOL2, PTPRU, AKT1, SMAD2, CMIP, MPO, CD68, ACTN1, MYH14, ARHGDIA, MAFB,
NOX4, ITGA3, COQ9, TRPC4, KANK2, PDSS1, ACE2, CDC42, TBC1D8B, SIX2, EPO, HPX, SMAD7, PTH, DGKE, NR3C2, EGF, IL10, FABP1, SLC12A1, CTNNB1, CD8A, VCAM1, ICAM1, TLN1,
CD44, CD40, KANK1, EMP2, CDH3, CLCN1, MAGI2, NOS3, COQ8A, NUP133, BMP7, ILK, GLA, SPP1, IL18, KIRREL2, ADIPOQ, SCARB2, CLCNKB, GC, CASP3, VCL, IL2, NUP205, PLAUR,
HMOX1, SIRT1, PLAU, PPARG, NUP160, CDH1, ANGPTL4, SRC, TTR, CTSL, POMC, CFB, LAMA5, COQ4, MMP9, NELL1, STAT3, FRMD3, FAT1, ACTN2, TLR4, PIK3CG, LEP, NFE2L2, TRIM8,
PIK3CD, PKD1, ADAMTS13, EZR, PIK3CB, CD19, HSPG2, ATP6AP2, CFHR1, CLDN1, TIMP1, FGF23, IL1A, CRLF1, CCL5, AQP1, SMPD1, APOA1, CD46, COL4A1, PIK3CA, FYN, NFKB1, CTLA4, OSGEP,
IL4, SLC12A3, TNFSF13B, CLDN7, IFNA1, MME, TP53RK, CALM3, TP53, TLN2, SERPINA1, CXCL8, S100A4, HBEGF, APOE, KIRREL3, IL17A, GPT, KANK4, NLRP3, PECAM1, CYBB, JUN, NPHP1, SGPL1,
AHSG, ROBO2, ACTN3, PKD2, IL13, COL4A6, CALML4, SNAI1, MMP2, CALML3, CALML6, CTNS, CALML5, MAPK3, DNAH8, THY1, DPP4, PKHD1, HIF1A, TGFBR1, PPARA, AGRN, THBS1, EDNRB, PPARGC1A,
MEST, STOM, HP, CCR2, WNT4, KNG1, VWF, IGF1, PRKD1, VTN, KCNJ1, CAV1, FLNA, PAX8, CD151, ATG5, KEAP1, WASL, FGF2, CFL1, EYA1, SERPINC1, KDR, SLC9A3, AMN,
JAG1, CD36, C4A, APOM, COL1A1, CLU, F3, TIMP2, CASP1, MAF, GPX3, MBL2, CFI, PIK3C3, TNS2, PCNA, SCARB1, ITGB4, PTPRC, COQ7, LAGE3, LAMB2, AGTR2, EXT1, TGFBR2,
SNRPB2, BCL2, COL18A1, A2M, MB, SALL1, MYO9A, GPX2, DCN, NPNT, C3AR1, IFNA17, GPX5, TGFB3, NCK2, NPPA, CD55, JAK2, MASP2, PXN, GSK3B, CFHR3, HLA-DQA1, RPL17, GPX6,
TGFB2, SMAD4, GPX8, MMP7, TNFSF12, GPX7, ELMO1, THBD, FOXP3, CFP, CXCR4, GON7, MPV17, NCF1, NID1, APOL6, PDGFRB, ENPEP, LDLR, VASP, FOXD1, ABCA1, C5AR1, CDH17, LCAT,
NOX1, FGF9, IFNA2, FLNB, CFL2, COL1A2, SEMA3B, PCDH7, MED12, XDH, NUP85, IGFBP7, ITGB1, HGF, CCR5, FGF7, DAG1, EGFR, ATP4A, ATP12A, F2, FGF8, CD40LG, CFHR2, ITGB3,
GCG, ZMPSTE24, FCGRT, FGF10, FLT1, PTGS2, FGF20, BECN1, CXCL12, OPTN, DIAPH3, BSND, ANXA5, FGF18, NES, IQGAP1, CD276, APOA4, FGF6, HLA-DQA2, FGF16, CXCL10, VASN, IFNA16, IFNA7,
IFNA21, IFNA10, FGF22, IFNA6, IFNA5, IGBP1, TMPRSS2, FBXO6, IFNA4, ORM2, C1S, FGF5, ITGAM, IFNA14, IFNA8, FGF17, IFNA13, FGF3, CAPZA1, NOTCH1, FGF4, COL4A2, SMAD9, GLB1, IFNB1,
CYBA, WTIP, ORM1, C1R, PROM1, SERPINB7, CD38, FMNL1, CGB7, TMSB4X, CD34, GLP1R, UCHL1, SLC7A9, RAPGEF1, NPHP4, HLA-A, RARRES1, CYCS, SIRT3, CNDP1, LEPR, NR3C1, AKR1B1, ITGA8,
NOTCH2, COQ5, CD59, SLC5A1, HMGCR, DACH1, TNFRSF1A, NFATC1, HSPA5, PDGFB, APOB, CP, SMAD6, APOL4, NPPB, ESPN, LGALS3, SMPDL3A, WNT1, TMEM63C, MIF, CD28, C4B, TNFRSF12A, MMEL1,
CD86, GANAB, FLNC, FGA, LIMS1, CSF2, PALLD, CD9, GDNF, MSN, ITSN2, INSR, CXCL1, GAPVD1, CD24, CCL3, MC5R, HNF1B, FSCN1, LMNA, PTEN, CTTN, BAX, FCGR3B, TNFRSF25,
DNAJB11, ENG, HCLS1, SELE, SUCO, PDPN, ATG7, EHD3, SOCS1, CYP3A5, FCGR3A, DNM1L, DPEP1, SLC2A4, HELZ, RELA, WWC1, CREB1, SELP, FOS, MYC, DDIT3, BSG, BAIAP2, TCF21,
CCND1, APOH, SRGAP1, NQO1, ELN, SDC1, GSN, RASA1, COQ3, KLF15, ANXA2, DNTT, WNT9B, ATF3, MFN2, NOTCH3, KIT, CXCL16, HIPK2, AFM, CDC50A, COX10, DICER1, EPHX2, LHX1,
CASR, CKM, AKAP12, RDX, MASP1, RBPJ, NFKBIA, IFT140, RBP4, OSBPL7, FCAR, VEGFC, HPRT1, SLC3A1, LPA, IL9, TAGLN, MUC1, CKMT1B, LRRC55, TLR9, NOTCH4, AVP, CTSS, NOX5,
TRPM6, CKB, CYP3A4, SLC34A1, EXT2, CKMT2, SRF, SAA1, NCAM1, PDE3B, WAS, SIX1, STAT1, UTRN, ZYX, TRPV4, ANKFY1, RETN, COQ10A, CSF3, RETNLB, CDH5, MMACHC, MIOX, AVPR2,
DUOX1, CYP11B2, EPAS1, LOX, ABCG1, VDAC1, POSTN, TGFBR3, PDCD1, KLF4, RASAL1, SAA2, MC1R, FAM186B, IL5, MMP1, LPL, UBD, SREBF1, TAGLN3, CFHR4, SGK1, XPO5, SCIN, PRKCA,
CGB5, CAPZA2, STAP2, HAMP, PDLIM2, TRPV5, SERPINA7, TLR2, CCNA1, CDH16, ANPEP, ADIPOR1, SOD2, DKK1, CD63, ITIH4, COL3A1, EDN2, CLCNKA, TRPM3, CDKN1B, SERPING1, STRADB, CASK, TINAG,
TFRC, LAMP1, FASLG, LEF1, CD274, NRP1, EGR1, SEMA3A, FOXO1, APOL5, PPIG, HNF4A, SRGAP2, BMP4, PDGFA, ACTA2, PFN1, MAGI1, ULK1, STIM1, SMAD5, PARVA, PON1, SKIL, RMND1,
SLCO6A1, TRPV6, FKBP1A, CRK, HBB, KLF6, UTS2, ITGB6, GPC5, CDKN1A, TAGLN2, ADCK2, MTX2, TSG101, AGER, WDR83OS, CERK, CDKN2A, JAK1, SLIT2, TNFRSF10A, MMP3, DPAGT1
